Organism: Drosophila melanogaster
Source: Gene Ontology annotations
Aspect: biological process
Evidence codes: IBA biological aspect of ancestor; IEA electronic annotation; ISS sequence or structural similarity

Genes annotated directly (5):
- COX7A (Cytochrome c oxidase subunit 7A): involved in, IBA; IEA
- COX7AL (Cytochrome c oxidase subunit 7A-like): involved in, IBA
- COX7AL2 (Cytochrome c oxidase subunit 7A-like 2): involved in, IBA
- Cyt-c-d (Cytochrome c distal): involved in, ISS PMID:2987802
- Cyt-c-p (Cytochrome c proximal): involved in, ISS PMID:2987802

Genes annotated directly: involved in, IEA (9):
COX8, COX6CL, mt:CoI, cype, COX4, COX7C, COX5A, COX4L, COX7CL

Further genes annotated to more specific terms (94):
- ox (oxen)
- UQCR-C1 (Ubiquinol-cytochrome c reductase core protein 1)
- SdhB (Succinate dehydrogenase, subunit B (iron-sulfur))
- ND-B14.5A (NADH dehydrogenase (ubiquinone) B14.5 A subunit)
- ATPsynepsilonL (ATP synthase, epsilon subunit-like)
- SdhC (Succinate dehydrogenase, subunit C)
- ND-19 (NADH dehydrogenase (ubiquinone) 19 kDa subunit)
- ND-51L1 (NADH dehydrogenase (ubiquinone) 51 kDa subunit-like 1)
- UQCR-11 (Ubiquinol-cytochrome c reductase 11 kDa subunit)
- ND-B14 (NADH dehydrogenase (ubiquinone) B14 subunit)
- UQCR-6.4 (Ubiquinol-cytochrome c reductase 6.4 kDa subunit)
- ND-SGDH (NADH dehydrogenase (ubiquinone) SGDH subunit)
- ND-13B (NADH dehydrogenase (ubiquinone) 13 kDa B subunit)
- mt:ND4L (mitochondrial NADH-ubiquinone oxidoreductase chain 4L)
- ND-20 (NADH dehydrogenase (ubiquinone) 20 kDa subunit)
- ND-51 (NADH dehydrogenase (ubiquinone) 51 kDa subunit)
- COX7B (Cytochrome c oxidase subunit 7B)
- ND-B18 (NADH dehydrogenase (ubiquinone) B18 subunit)
- RFeSP (Rieske iron-sulfur protein)
- mt:ND2 (mitochondrial NADH-ubiquinone oxidoreductase chain 2)
- SdhCL (Succinate dehydrogenase, subunit C-like)
- Cyt-c1L (Cytochrome c1-like)
- mt:CoII (mitochondrial Cytochrome c oxidase subunit II)
- Cyt-c1 (Cytochrome c1)
- ND-51L2 (NADH dehydrogenase (ubiquinone) 51 kDa subunit-like 2)
- ND-13A (NADH dehydrogenase (ubiquinone) 13 kDa A subunit)
- sun (stunted)
- mt:ND4 (mitochondrial NADH-ubiquinone oxidoreductase chain 4)
- ND-B14.7 (NADH dehydrogenase (ubiquinone) B14.7 subunit)
- ND-42 (NADH dehydrogenase (ubiquinone) 42 kDa subunit)
- ND-PDSW (NADH dehydrogenase (ubiquinone) PDSW subunit)
- ND-18 (NADH dehydrogenase (ubiquinone) 18 kDa subunit)
- ND-MLRQ (NADH dehydrogenase (ubiquinone) MLRQ subunit)
- COX5B (Cytochrome c oxidase subunit 5B)
- UQCR-6.4L (Ubiquinol-cytochrome c reductase 6.4 kDa subunit-like)
- mt:CoIII (mitochondrial Cytochrome c oxidase subunit III)
- ND-B17 (NADH dehydrogenase (ubiquinone) B17 subunit)
- ND-B14.5B (NADH dehydrogenase (ubiquinone) B14.5 B subunit)
- NdufA3 (NADH:ubiquinone oxidoreductase subunit A3)
- COX5BL (Cytochrome c oxidase subunit 5B-like)
- UQCR-11L (Ubiquinol-cytochrome c reductase 11 kDa subunit-like)
- ND-15 (NADH dehydrogenase (ubiquinone) 15 kDa subunit)
- ND-75 (NADH dehydrogenase (ubiquinone) 75 kDa subunit)
- ND-B16.6 (NADH dehydrogenase (ubiquinone) B16.6 subunit)
- mt:ND3 (mitochondrial NADH-ubiquinone oxidoreductase chain 3)
- DJ-1alpha (DJ-1alpha)
- SdhD (Succinate dehydrogenase, subunit D)
- mt:ATPase8 (mitochondrial ATPase subunit 8)
- CG40472 (uncharacterized protein)
- UQCR-Q (Ubiquinol-cytochrome c reductase ubiquinone-binding protein)
- UQCR-C2 (Ubiquinol-cytochrome c reductase core protein 2)
- ND-24 (NADH dehydrogenase (ubiquinone) 24 kDa subunit)
- SdhBL (Succinate dehydrogenase, subunit B (iron-sulfur)-like)
- ND-MWFE (NADH dehydrogenase (ubiquinone) MWFE subunit)
- ATPsynGL (ATP synthase, subunit G-like)
- ATPsynF (ATP synthase, subunit F)
- COX6AL2 (Cytochrome c oxidase subunit 6A-like 2)
- levy (levy)
- ND-24L (NADH dehydrogenase (ubiquinone) 24 kDa subunit-like)
- ND-39 (NADH dehydrogenase (ubiquinone) 39 kDa subunit)
- ATPsynG (ATP synthase, subunit G)
- COX6AL (Cytochrome c oxidase subunit 6A-like)
- ND-ASHI (NADH dehydrogenase (ubiquinone) ASHI subunit)
- ND-MNLL (NADH dehydrogenase (ubiquinone) MNLL subunit)
- ND-49 (NADH dehydrogenase (ubiquinone) 49 kDa subunit)
- mt:ND5 (mitochondrial NADH-ubiquinone oxidoreductase chain 5)
- CG14757 (uncharacterized protein)
- UQCR-14 (Ubiquinol-cytochrome c reductase 14 kDa subunit)
- COX6B (Cytochrome c oxidase subunit 6B)
- ATPsynbeta (ATP synthase, beta subunit)
- ND-B15 (NADH dehydrogenase (ubiquinone) B15 subunit)
- SdhAL (Succinate dehydrogenase, subunit A (flavoprotein)-like)
- ND-B14.5AL (NADH dehydrogenase (ubiquinone) B14.5 A subunit-like)
- ND-23 (NADH dehydrogenase (ubiquinone) 23 kDa subunit)
- UQCR-14L (Ubiquinol-cytochrome c reductase 14 kDa subunit-like)
- ND-B22 (NADH dehydrogenase (ubiquinone) B22 subunit)
- ATPsynE (ATP synthase, subunit E)
- ND-AGGG (NADH dehydrogenase (ubiquinone) AGGG subunit)
- mt:Cyt-b (mitochondrial Cytochrome b)
- NdufV3 (NADH:ubiquinone oxidoreductase subunit V3)
- SdhA (Succinate dehydrogenase, subunit A (flavoprotein))
- ND-30 (NADH dehydrogenase (ubiquinone) 30 kDa subunit)
- ND-B12 (NADH dehydrogenase (ubiquinone) B12 subunit)
- CG12895 (uncharacterized protein)
- ND-49L (NADH dehydrogenase (ubiquinone) 49 kDa subunit-like)
- NP15.6 (NP15.6)
- mt:ND1 (mitochondrial NADH-ubiquinone oxidoreductase chain 1)
- mt:ND6 (mitochondrial NADH-ubiquinone oxidoreductase chain 6)
- ATPsynO (ATP synthase, oligomycin sensitivity conferring protein)
- ND-B17.2 (NADH dehydrogenase (ubiquinone) B17.2 subunit)
- ND-ACP (NADH dehydrogenase (ubiquinone) acyl carrier protein)
- ND-B8 (NADH dehydrogenase (ubiquinone) B8 subunit)
- ATPsynbetaL (ATP synthase, beta subunit-like)
- ND-20L (NADH dehydrogenase (ubiquinone) 20 kDa subunit-like)

GO term: oxidative phosphorylation
The phosphorylation of ADP to ATP that accompanies the oxidation of a metabolite through the operation of the respiratory chain. Oxidation of compounds establishes a proton gradient across the membrane, providing the energy for ATP synthesis.
Identifier: GO:0006119
Synonyms: respiratory-chain phosphorylation
Parent terms: is a aerobic respiration
Child terms with annotated genes: aerobic electron transport chain (97); ATP synthesis coupled electron transport (98); proton motive force-driven mitochondrial ATP synthesis (14)
